GCT
Homo sapiens, Harmonizome dataset DepMap CRISPR Gene Dependency

A Giant Cell Tumor (GCT) cell line derived from a human fibrous histiocytoma lung metastasis (Experimental Factor Ontology, EFO_0002182)

Link: https://depmap.org/portal/cell_line/ACH-000835
Set type: cell line
Association: gene-cell line associations by sensitivity of cell line to gene knockdown
Measurement: relative cell proliferation

Genes (290):
ACVR2A, WDR91, COQ6, USP26, ACVR1B, COQ8B, FBXL18, ZNF845, PIWIL4, MIDEAS, ARHGEF1, OR3A1, SHFL, SWSAP1, TRIO, TVP23A, LRRC43, OR51T1, APBA3, TMOD3, DNAJC21, CLEC2A, RNF111, ABHD3, CLCN6,
CCS, F2R, TOPORS, NAGLU, JPH1, MSN, ESCO1, TMEM200A, TRIP10, PCDHA11, TRIM41, MTMR7, ELK3, TGIF2, AFDN, FAM53C, CNTRL, PSKH2, ACO1, ANKHD1, BRAF, TSBP1, LRIG1, P2RY11, COA1,
F3, CDH2, KRT35, DLG5, TMEM260, UBL7, ITIH6, FBXO42, CEACAM8, MARVELD3, HSD3B1, OR51B5, FYRD1, RAPH1, PIAS1, KRTAP3-3, RPA4, SMAD4, ZC3H12B, RNF138, BRIP1, UFSP2, CLHC1, DNAAF5, SLC16A1,
ELOVL1, PDS5B, TRAF6, UCK2, PCNT, MTMR6, MAGEB10, OR14C36, ERCC4, HOXA1, PHF24, USP30, ASCL4, TCF20, LMNB1, RIMS3, TOM1, P2RX7, SLC35D1, KRT27, GPRIN2, TRIM56, AOC2, PRKAR1A, MOCS2,
PPIP5K2, SH2D3A, MAP3K7, IL1R1, GABRA4, TTC9, CHRNA5, ZFP1, MORC2, CCDC6, ODR4, UNC5D, STX19, MRTFA, AGBL5, TGFBR3L, JMJD4, ULBP2, ZNF791, ADAMTS1, LGALS13, USF3, CRH, DIDO1, TXK,
ATG9A, FBP1, RB1CC1, ESCO2, ALX1, RNF31, RAD51AP2, SLC41A3, TTLL11, ZNF622, ANKRD62, ZNF384, PSMF1, COQ5, TP53BP2, ACTR1B, SMLR1, SMYD5, NAF1, MGAT4A, JUN, AK3, SORT1, PNPLA6, ZFX,
UGCG, OR52B6, GIN1, WDR81, HRH4, ABCA10, NUP188, BRK1, UNC119B, PRR23C, TIMM17A, SLC5A4, TRPC1, CELF1, PARP2, ENTREP1, CRYBB2, LIMK1, MPRIP, ZFP37, PMM2, OR52N1, TMEM74, USF1, PTPN20,
PCCB, PSMA8, PSME3, LRRTM2, PPBP, LARP6, NXPE3, QSOX2, STK11, DNM1, S1PR5, PHRF1, GABRB3, ZNF121, NACAD, TEAD1, RPL41, ZNF408, DUXA, MMP21, IL1RAP, DMRTA2, EVA1A, WBP2NL, MIMS1,
HSPA14, STK3, SPATA24, MAD1L1, SCARF2, RNF213, KLHL26, PATZ1, VSX1, DSCC1, ITPK1, PHKB, ZNRF4, DNTTIP1, OR1N2, ID3, BOD1, GADD45GIP1, BSG, IPO8, SLC43A3, PMVK, CNN2, FAM117B, MRTFB,
OR10G4, PODXL2, ZNF692, GAD1, BRCA1, MAP2K1, GAN, TECTB, FDXACB1, SLC44A1, THAP7, TIPARP, VAX2, KIFBP, BTN1A1, RBM23, KIAA1328, MUC7, NCOA4, MEN1, ALDH9A1, MRPL40, TECR, CACNA2D1, IMPACT,
FGD6, CLK4, HEMK2, SHD, CAMSAP3, CHD2, GABRB2, DYNLRB2, MT1HL1, ZNF329, OR51B4, ACACA, CMIP, FANCI, QTRT1, ADAMTS4, NOS1, SHLD1, NBN, FANCL, MIMS2, MSL1, RNF130, TMPO, ZNF706,
PARL, DRG1, IFIT1, RTN4IP1, ATP10A, MIOS, CHCHD3, OR6S1, ZDHHC11, TESC, ACACB, UBA7, GATB, NAA35, OR4F15
